Disease: Gaucher disease perinatal lethal
Species: Homo sapiens
Database: GenCC gene-disease validity submissions
Identifier: MONDO:0011945

Genes (1):
- GBA1 (glucosylceramidase beta 1): strong (autosomal recessive, Genomics England PanelApp); definitive (autosomal recessive, Laboratory for Molecular Medicine); definitive (autosomal recessive, G2P); supportive (autosomal recessive, Orphanet) PMID:20301446 PMID:20946052
